Organism: Bos taurus
Source: Gene Ontology annotations
Aspect: biological process
Evidence codes: ISS sequence or structural similarity

Genes annotated directly (1):
- SIRT5 (sirtuin 5): involved in, ISS

GO term: protein demalonylation
The removal of a malonyl group (CO-CH2-CO), from an amino acid residue within a protein or peptide.
Identifier: GO:0036046
Parent terms: is a protein deacylation
Child terms with annotated genes: peptidyl-lysine demalonylation (1)
